HOXA10 (homeobox A10)
Homo sapiens, ChEA3 tissue library, lymphatic

Content: genes co-expressed with the factor in samples of this tissue

Co-expressed genes (300):
OVOL1, RP11-815J4.6, LMO7, RNASE7, CCDC33, OR5E1P, GJB4, LY6D, CXorf49, CXorf49B, SPINK7, RP11-403F21.4, RPL29P23, RP11-794P6.2, RP11-402P6.9, FAM25A, TRAJ53, NKX2-1, TRAJ54, RP11-81A22.5, LDC1P, AC092573.2, ANXA8L1, AGAP13P, ANTXRLP1,
MED28P7, OR7E106P, MS4A15, RP11-157F24.1, AC090958.5, ANKRD20A7P, ACSM5P1, AC007389.1, MAZ, TRBV27, SFTA3, NLRP3P1, KLF17P2, TRBV11-1, RP11-100G15.10, TRAV8-5, LMO7DN, PRSS3P3, RP11-248C1.3, MCRIP2P1, OR10G2, RHOXF1P1, RP11-645C24.4, RP11-1396O13.1, FAM86HP,
RP11-1221G12.2, OR10R3P, AC243587.1, HMGN2P5, HMGN2P28, LARP6, ANKRD62P1, RP11-404O13.4, OR10R2, RP11-294C11.3, LY6L, RP5-875O13.6, TRBV11-3, RP11-402P6.13, IGHVII-44-2, ANKFN1, CDX1, AC007365.4, CALML3, FGF10, BLID, TG, ADIPOQ, OR3A3, C1QTNF3-AMACR,
RP3-370M22.8, ENPP7P14, PPP2R2D, RP11-613H2.1, TRAV8-3, MUC22, KRTAP5-11, RP11-551L14.8, LGALS17A, CTC-281F24.5, ANTXRL, NFATC3, HCG9P5, MAPK15, AC131097.4, RP11-119F19.4, CBR3, TRDJ2, ENPP7P3, PRSS3, LIAT1, RP11-466F5.6, CHST4, RP4-533D7.3, CLCA4,
RP13-16H11.9, CTD-2104P17.1, RP11-204M4.2, RP11-451G4.2, UBE2Q2P11, OR1R1, CCL27, BCORP1, LY6K, IDSP1, FAM25BP, RP6-24A23.6, RP11-69A21.2, ENPP7P2, RP11-508N22.9, CT62, HOXA9, RP11-141C7.5, RP11-192I24.1, AL450992.6, TTC36, FAM86FP, PRIM2, OR2A4, IL36RN,
ENPP7P7, PGAM2, LRRC77P, RP11-15B24.3, AC002519.6, LAT, AC006116.20, OFD1P6Y, RP11-643G16.4, TMEM61, AC007228.8, FAM238B, TUBA1B, ZNF512, ANOS2P, PADI6, CTD-2545G14.7, DEFA10P, RP11-301M17.1, RP5-1065J22.4, GPAA1P2, FGF11, ZNF337, GAS2L1P2, VENTXP6,
AC003958.1, KRT41P, RP11-475I24.9, TRAJ42, DEFT1P2, ADAM6, NCBP2L, GREP1, DNMBP, IGLL1, MYCN, CA3, RP11-346J10.2, C20orf204, BMP8A, IGHV3-35, AC092835.2, DNAJB13, RPL7P42, PAX9, IRX1, H1-12P, AP002884.2, HNRNPCP2, SPDYE18,
RP11-274B21.12, CPHL1P, CYP4F23P, ATP6AP1L, RIOX1, RPSAP41, LCT, CYP4F32P, ECEL1P2, PTH, PTP4A1P6, ERLEC1P1, RP11-986G18.3, TMEM139, OR52V1P, GPR61, KIZ, BBOF1, FOXE1, STPG4, CCDC179, RP11-15H20.8, FADD, IQANK1, RP11-206L10.8,
MYH7, WASHC2FP, GKN3P, SVIL2P, XXBAC-B33L19.15, SSUH2, BDNF, WEE2, HMGN2P36, RGPD3, KIF28P, GUSBP8, PAGE2B, HMGB3P20, CDK2, DUXAP6, KRT13, OR1D3P, CTC-344H19.6, RP11-885B4.2, RP11-157L3.6, CHRNA5, FUT4, BRWD1P2, CDIPTOSP,
MKRN3, MLLT11, TDH, HLA-J, SHQ1, RP11-392E22.9, FAM3D, AC130709.1, MIPEPP3, SUZ12P1, CFAP99, ADPRHL1, FAM238A, TEX21P, KCNE5, RPL23AP2, AC068279.3, RP1-274L7.4, CYP4F35P, RP11-464D20.2, ENPP7P1, ZNF718, OR7E126P, CERS6, VIPR2,
RP1-302G2.5, AP000304.12, BMS1P2, PGBD4P3, TRAJ18, RP11-303G3.6, ZNF839, C14orf180, MYL6B, ANKRD18A, CTD-2313N18.7, RP11-218E15.1, CEP164P1, FIGNL2, TRPM5, GLUD1P6, ENDOU, AC005042.3, ZNRF1, TSGA10IP, CHFR, TRIM26BP, CTD-2547E10.6, IQCH, RP1-172N19.1,
MYOM3, TMEM265, BMS1P3, RP11-747H12.3, CCDC183, RP11-123K3.4, DEFB109B, IFT70B, RP11-89K11.1, NBPF1, CTD-2116N17.1, ZNF629, SPTLC1P1, RNASE11, THTPA, MRPS31P4, CCNF, NBPF5P, RP3-465N24.5, MBLAC1, SAPCD1, ENPP7P4, MLIP, STARD5, RP11-100G15.12
